Organism: Rattus norvegicus
Source: Gene Ontology annotations
Aspect: molecular function
Evidence codes: EXP inferred from experiment; IDA direct assay; IEA electronic annotation; ISO sequence orthology

Genes annotated directly (3):
- Adh4 (alcohol dehydrogenase 4 (class II), pi polypeptide): enables, IEA
- Nqo1: enables, EXP PMID:1703398; EXP PMID:7862630; IDA PMID:8999809; IEA; 1 more
- Rtn4ip1 (reticulon 4 interacting protein 1): enables, ISO

GO term: NADH dehydrogenase (quinone) (non-electrogenic) activity
Catalysis of the reaction: NADH + H+ + a quinone = NAD+ + a quinol.
Identifier: GO:0050136
Parent terms: is a NADH dehydrogenase activity; is a NAD(P)H dehydrogenase (quinone) activity
